Transcription factor: FOXD3 (forkhead box D3)
Species: Homo sapiens
Database: ChEA3 tissue library, lung
Content: genes co-expressed with the factor in samples of this tissue

Co-expressed genes (300):
RNF2P1, RP11-145E5.5, LA16C-60H5.7, FAM86FP, SNX18P26, GAPDHS, RP11-496I2.5, CPSF1P1, POLDIP2, RP11-403F21.4, AC213203.1, HAND2, RP11-250H24.2, RP11-686G8.1, MBLAC1, RP11-392E22.5, ULK4P3, TPBGL, RP11-146E13.5, PYY2, RP11-27I1.4, RFPL2, RP11-211N8.3, GOLGA8O, RP11-551L14.8,
SIX5, ENHO, PCBP2, AC092835.2, ZNRF2P2, TUBA1B, TDH, AL450992.6, CDRT15, CCL27, CSPG4P13, HOXA7, FADD, SAPCD1, RP11-1281K21.2, ALX3, AGAP10P, PFN1P6, ENPP7P7, AC010642.2, FAM91A1, OGFOD2, OR6E1P, FXYD6-FXYD2, TSSK2,
AC090774.2, CDRT15P1, AC009120.3, RP11-690I21.3, KRTAP5-2, RBBP4P2, WASHC2FP, DEFB109B, OR7E101P, RP11-508N22.9, RP11-672F9.1, CTD-2285G11.1, RP11-84A14.6, RP13-210D15.4, HCG22, C14orf180, RP11-141C7.2, OR5BK1P, NEURL4, TRIM26BP, KRT18P60, AC073464.7, BMS1P7, RP11-402G3.5, AC131097.4,
SLC4A2, HOXA1, RP11-131M6.1, AC055876.1, CYP4A26P, OR6U2P, PFN1P4, CLDN34, XX-FW81066F1.2, RP11-741G21.1, BCRP1, REG3G, BEND3P1, CTC-312O10.2, SMURF2P1, ZNF512, AC243587.1, HMGN2P5, NIPA2P1, GPR79P, CDK3, AC007272.3, ULK4P2, STRIP1, RP11-481L19.3,
LGALS9DP, RP11-346J10.2, FAM25BP, RP11-402G3.3, UGT2B10, GRIFIN, RP11-727A23.8, RP13-210D15.9, DUXAP8, RP11-481L19.2, IFITM4P, MRPL35P3, RP11-404P21.9, AQP2, FAM25A, RP11-752G15.4, RP11-576N17.3, RP13-228J13.10, RHOXF1P1, RPL23AP34, AC027682.1, FAM74A3, OR10AB1P, AC005779.2, OR52H2P,
PDZK1P1, PTP4A1P6, MED28P8, COX7BP2, RP3-511B24.5, BMS1P21, RP5-937E21.8, RP11-15B24.3, SPINK7, RP11-645C24.4, RP11-182J1.14, RP11-403I13.9, GOLGA8M, RP11-403I13.4, AC018804.6, ANKRD62P1, PPIEL, FAM238A, TUBA3D, CCDC196, RP11-586K12.13, BEND3P3, FAM151A, RP11-266K4.1, GPAA1P1,
RP11-613H2.1, RP11-477J21.2, CTC-250P20.2, RP1-172H20.4, AGAP13P, OR52V1P, GS1-124K5.8, OR5BA1P, RP11-644F5.15, ENPP7P5, ETDB, BP-2171C21.2, OR2A42, RP11-382B18.5, OR5E1P, UBXN8, OR8T1P, RP11-303G3.6, RP11-192N10.2, RNF186, PFN1P8, OR5BT1P, OOSP1, ACSM5P1, E2F4,
AC004381.8, RP11-166N6.3, NUP210P3, RP11-368M16.7, KRT8P47, RP11-506K19.1, PCBP2P1, RP11-848G14.2, RP11-403P17.5, AC073135.8, CICP6, CSPG4P5, ADAM21, GOLGA8H, YTHDF3, RP13-644M16.4, PGBD4P3, OR56B4, AC114737.3, RP11-407P15.1, RP11-23J9.6, RP11-23J9.7, RP11-274B21.13, DRICH1, PDE4DIPP4,
CATSPERZ, DDN, ALDH3B1, ULK4P1, ZBTB45P1, TUBA3E, AC093063.2, PSPC1P1, SLC30A5, RP11-369J21.13, BMS1P4, RP11-123K3.4, RP11-157L3.6, RP11-727A23.1, RP11-213G2.1, RP11-343C2.7, CTD-2649C14.1, RP11-81A22.5, OR2A1, RP11-100G15.12, DEFB109A, LY6L, RP5-1173I20.1, RP11-343C2.9, SIGLEC22P,
CYP2G1P, RPS21P4, ATG101, SPATA20P1, PFN1P3, RP11-505K9.4, FBP2, NUS1P2, CTD-2313N18.7, RCN1, RP11-605P22.1, MRPS6P2, AC007283.4, PLGLA, CYP4F25P, RP11-702H23.2, PPP1R2P4, RIOX1, ESRRAP2, RP11-322N21.2, PPP1R9B, RP11-795F19.5, BMS1P3, AL135791.1, RP11-1280N14.3,
HMGN2P28, HCG27, GATA4, MYH7, RP11-723O4.3, AC018735.1, DPPA2P4, RP11-74M13.5, PRIM2, C5orf67, RP11-986G18.3, RP11-113C12.4, ENPP7P4, NAA60, ZNF205, CYP4F2, TSSK1B, SYNM, DPYS, RP11-106M3.2, TMED11P, CR848007.2, ZBTB45P2, MBL3P, CCPG1,
AC005822.1, RP11-50E11.2, RP4-665N4.4, RP11-231C14.6, RP11-894J14.5, RP11-440I14.4, IER5L, CLCP1, ZFP41, VENTXP6, DEFB109D, IGHE, AP005242.1, AC007389.1, ACKR5, RPL23AP51, FBXO17, DPPA2P3, RP11-301M17.1, DFFBP1, OR56A7P, CCDC150P1, ZNF705A, BTNL10P, RP11-474N8.9
